# Znf423 (zinc finger protein 423)

Organism: Mus musculus
Source: TFLink, small-scale evidence

Targets (4):
- Smad1 (SMAD family member 1): inferred by curator [TRRUST]; PMID 16943432, 29087512
- Pparg (peroxisome proliferator activated receptor gamma): inferred by curator [TRRUST]; PMID 29087512, 20200519
- Ebf1 (early B cell factor 1): inferred by curator [TRRUST]; PMID 16943432, 29087512
- Smad4 (SMAD family member 4): inferred by curator [TRRUST]; PMID 16943432, 29087512
